Kinase: STK35 (serine/threonine kinase 35)
Species: Homo sapiens
Database: KEA3, BioGRID 2021 library
Content: binding partners from BioGRID

Interacting proteins (18):
- C1orf174 (chromosome 1 open reading frame 174)
- CDC37 (cell division cycle 37, HSP90 cochaperone)
- CDC37L1 (cell division cycle 37 like 1, HSP90 cochaperone)
- CTDSPL2 (CTD small phosphatase like 2)
- ELAVL1 (ELAV like RNA binding protein 1)
- FKBP5 (FKBP prolyl isomerase 5)
- HSP90AA1 (heat shock protein 90 alpha family class A member 1)
- HSP90AA4P (heat shock protein 90 alpha family class A member 4, pseudogene)
- HSP90AA5P (heat shock protein 90 alpha family class A member 5, pseudogene)
- HSP90AB1 (heat shock protein 90 alpha family class B member 1)
- HSP90AB3P (heat shock protein 90 alpha family class B member 3, pseudogene)
- HSP90AB4P (heat shock protein 90 alpha family class B member 4, pseudogene)
- OSBPL3 (oxysterol binding protein like 3)
- PDLIM1 (PDZ and LIM domain 1)
- PLEKHA4 (pleckstrin homology domain containing A4)
- PRR14L (proline rich 14 like)
- TFCP2 (transcription factor CP2)
- UBP1 (upstream binding protein 1)
